GO term: sodium:dicarboxylate symporter activity
Species: Macaca mulatta
Database: Gene Ontology annotations
Description: Enables the transfer of a solute or solutes from one side of a membrane to the other according to the reaction: dicarboxylate(out) + Na+(out) = dicarboxylate(in) + Na+(in).
Identifier: GO:0017153
Parent terms: is a dicarboxylic acid transmembrane transporter activity; is a organic acid:sodium symporter activity
Child terms with annotated genes: high-affinity sodium:dicarboxylate symporter activity (1); glutamate:sodium symporter activity (5)
Aspect: molecular function
Evidence codes: IBA biological aspect of ancestor; IEA electronic annotation

Genes annotated directly (3):
- SLC13A5 (solute carrier family 13 member 5): enables, IBA
- SLC13A3 (solute carrier family 13 member 3): enables, IBA; IEA
- SLC13A2 (solute carrier family 13 member 2): enables, IBA; IEA

Further genes annotated to more specific terms (5):
SLC1A1, SLC1A2, SLC1A3, SLC1A6, SLC1A7
